Organism: Mus musculus
Source: MSigDB 2026.2.Mm, Mammalian Phenotype Ontology

Members (10):
Cux1 Tgfa Sgk3 Hr Egfr Atp7a Liph Hephl1 Dsg4 Foxn1

Gene list: MP_WAVY_VIBRISSAE
undulations or a sinusoidal shape of the stiff hairs that project from the face around the nose of most mammals, and which act as touch receptors
Exact source: MP:0001279
